AKNAD1 (Homo sapiens): relations recorded in curated interaction databases

AKNAD1 interacts with AMY1A (BioGRID) [PMID 33961781]; AMY1B (BioGRID) [PMID 33961781]; AMY1C (BioGRID) [PMID 33961781]; APP (BioGRID) [PMID 21832049]; CST1 (BioGRID) [PMID 33961781]; CST2 (BioGRID) [PMID 33961781]; CST4 (BioGRID) [PMID 33961781]; DTNBP1 (IntAct/BioGRID) [PMID 28514442, 33961781]; GTF2IRD1 (IntAct/BioGRID) [PMID 28514442]; MESD (IntAct/BioGRID) [PMID 32296183]; NOS1AP (IntAct/BioGRID) [PMID 25814554]; SFSWAP (BioGRID) [PMID 33961781].